Perrault syndrome 2
Caenorhabditis elegans, Alliance of Genome Resources disease annotations

A Perrault syndrome that is characterized by sensorineural deafness in both males and females that has material basis in compound heterozygous mutation in the HARS2 gene on chromosome 5q31.

Identifier: DOID:0061117
Synonyms: PRLTS2
Parent terms: is a Perrault syndrome
Evidence codes: IEA electronic annotation

Associated genes (1):
- hars-1 (Histidine--tRNA ligase): implicated via orthology, IEA based on HARS2 (Hsa)
